Xylanosome
Homo sapiens, Enrichr library Jensen COMPARTMENTS

Set type: proteins located in a subcellular compartment
Resource: http://compartments.jensenlab.org/

Genes (48):
- STMN1 (stathmin 1)
- TFPI (tissue factor pathway inhibitor)
- CBX1 (chromobox 1)
- TIA1 (TIA1 cytotoxic granule associated RNA binding protein)
- TPP1 (tripeptidyl peptidase 1)
- CACNA1F (calcium voltage-gated channel subunit alpha1 F)
- PDZD4 (PDZ domain containing 4)
- GH2 (growth hormone 2)
- EXO1 (exonuclease 1)
- IGSF1 (immunoglobulin superfamily member 1)
- CES1 (carboxylesterase 1)
- NLRC4 (NLR family CARD domain containing 4)
- LARS1 (leucyl-tRNA synthetase 1)
- CYS1 (cystin 1)
- PPP1R17 (protein phosphatase 1 regulatory subunit 17)
- MSC (musculin)
- CHIC2 (cysteine rich hydrophobic domain 2)
- DECR1 (2,4-dienoyl-CoA reductase 1)
- CHRM2 (cholinergic receptor muscarinic 2)
- SGPL1 (sphingosine-1-phosphate lyase 1)
- HEXA (hexosaminidase subunit alpha)
- ANKH (ANKH inorganic pyrophosphate transport regulator)
- XPO1 (exportin 1)
- NAT9 (N-acetyltransferase 9)
- PAPSS1 (3'-phosphoadenosine 5'-phosphosulfate synthase 1)
- MANBA (mannosidase beta)
- HSA-MIR-32-5P
- PXYLP1 (2-phosphoxylose phosphatase 1)
- ERICD (E2F1-regulated inhibitor of cell death)
- CAND2 (cullin associated and neddylation dissociated 2 (putative))
- MMD (monocyte to macrophage differentiation associated)
- VEZF1 (vascular endothelial zinc finger 1)
- CIPC (CLOCK interacting pacemaker)
- XYLB (xylulokinase)
- MGAM (maltase-glucoamylase)
- ERLEC1 (endoplasmic reticulum lectin 1)
- GAPDH (glyceraldehyde-3-phosphate dehydrogenase)
- LGALS4 (galectin 4)
- RPL15 (ribosomal protein L15)
- RHNO1 (RAD9-HUS1-RAD1 interacting nuclear orphan 1)
- RPS13 (ribosomal protein S13)
- CBS (cystathionine beta-synthase)
- SCGB1D4 (secretoglobin family 1D member 4)
- PPAN (peter pan homolog)
- EIF3K (eukaryotic translation initiation factor 3 subunit K)
- SLC38A5 (solute carrier family 38 member 5)
- CCR8 (C-C motif chemokine receptor 8)
- PLAU (plasminogen activator, urokinase)
